MDAMB134VI (part 1 of 2)
Homo sapiens, Harmonizome dataset Heiser et al., PNAS, 2011 Cell Line Gene Expression Profiles

disease: ductal carcinoma (mammary gland primary) (Cell Line Ontology, CLO_0007631)

Set type: cell line
Association: gene-cell line associations by differential expression of gene across cell lines
Measurement: gene expression by microarray

High expression (1363):
BEX2, UNC5D, CPLX2, DCX, RGS9, FCRLB, RBM24, SVOP, ASTL, ATRNL1, DRD2, HTR1E, CASC2, PLXNC1, SYN1, KCNK3, NBPF4, KCNC1, KCNC2, GRIA3, KCNH7, ASCL1, XPO7, NRSN1, SGCD,
CHRNB2, NRXN1, NOVA1, MDH1B, NAPB, CTTNBP2, BSN, SNAP25, CRMP1, UNC13A, RUNDC3A, PAAF1, TMEM176A, TMEM26, MYO7A, RAP1GDS1, ABCC8, HRH3, TMEM145, CADPS, PLAAT5, CBLN1, HLA-DRA, TLCD3B, PPME1,
NBPF6, RAB3C, MCHR1, TMEM176B, RIMS4, NDUFC2, KIF6, AP3B2, ZDHHC15, DLGAP1, BEX1, MAML3, KALRN, RSF1, THBS4, PAK1, EXTL1, FGFR1, STK32B, HPCA, APLP1, RTBDN, NFASC, MYOZ3, AGBL4,
SYT5, AIP, NXPH3, ARL3, AFF3, RHEBL1, INSM1, LHFPL1, HCN4, KCNN1, EPHA7, FADD, NRXN3, PCDHA7, BRSK2, ADAM22, PHF21B, GNAO1, CLNS1A, NRIP1, FSD1L, NMNAT3, CCND1, ZNF431, MAST1,
TULP4, NRIP3, HS3ST5, GFRA2, KCNQ3, RBP1, OPRD1, SYP, APBB1, ZBTB3, GDAP1L1, NRCAM, TMEM81, NDUFV1, CACNA2D2, HLF, GABRD, FBXW7, KCNH2, CDK5R2, FHIT, AMPD3, KIF5A, RFPL1, PPFIA1,
PPP1CA, GRK2, MRFAP1, CTR9, TM2D2, RAB6A, TMEM134, DNAJC6, SLC30A4, ARNT2, LRFN2, NBPF22P, NKX6-1, MMP11, ANKRD13D, HIVEP3, PPP1R3D, LRRC49, SARDH, ICA1L, GDAP1, ENO2, PGM2L1, MRGPRF, CXXC4,
THAP12, ATF7IP, SH3BGR, BRSK1, DNAH7, FAAH2, NME5, GSTT2, RRM1, TIAM1, FANCF, MAP3K12, RND2, KCNH6, BRF2, CAMK2N1, AQP11, SLC4A3, PAX2, CNNM2, LSM1, EML5, NEU3, GLDN, SENP7,
FSTL4, TNNT1, CLSTN2, RTL6, KIAA1328, LCMT1, INTS4, PLPBP, KATNAL2, COPS4, BRAF, ZFYVE27, PDZD4, ATP1A3, AP2A2, CBX6, NAP1L4, SLC8A2, B4GALNT4, EIF4G2, BAG4, CCDC34, ALG8, NSD3, HMGCLL1,
KCNJ11, LSAMP, MMP24, H2AJ, FARP2, DPYSL5, SYT7, CCDC117, LTO1, TPCN2, ARMCX1, OVGP1, HOMER2, TMEM181, ARRB1, SCAMP5, TGM3, RYBP, STBD1, CTTN, DNAL1, CXCL13, TMEM121B, RBM43, PSD,
JAKMIP2, POLD3, RGS7, TMEM108, DDHD2, ASB13, CCR8, RLN1, PLCD4, CNTFR, CAPN11, LRP2, DDX25, CTNNA2, KCNJ6, TMPRSS6, PITPNM1, DDC, GARNL3, TUBB2B, LHFPL5, MGAT3, SEC61A2, SPTBN4, SERPING1,
TMEM163, TESMIN, KCND3, RAD9A, RP1, SLC22A17, BTBD8, RNF103, DNAH5, WNK3, ATP2B2, MPP2, RPS6KB2, VASH1, XRRA1, GAS2, TCN2, GNAZ, MAF, CHRNA6, CADM2, TXNDC16, DISP2, RNF141, STK39,
PDK4, LETM2, FFAR2, RIMS3, REEP2, ASH2L, SCAPER, ATP6V0E2, FGF12, MFNG, SLC39A3, DNAJA4, ACBD7, POLD4, WBP11, PLPP5, RSPH14, NR3C2, EXOC2, DEAF1, CHN2, CDK2AP2, OR5D13, TTC8, RRAGB,
ETNK2, GRM4, GKAP1, ZIC3, HSFX1, PARP11, ROGDI, PIN1, MOAP1, OLFM1, PRKCE, RHBDD2, SLC2A1, MANEAL, FSD1, FAAH, KIF5C, SLC16A6, TMEM270, ZNF703, SYT1, ARMCX6, AMN1, MBD5, OR1L8,
CTXN1, DDB1, GNG4, CAPN5, ST8SIA6, CYP26B1, PRKAR2B, IMMP2L, GNB1, ELOVL2, TTC21B, GPR158, TACC1, ADAM32, DAGLA, TMEM54, ZNF25, ZBED5, UCP2, GPR137C, STARD6, GFM2, SPCS2, MAGEH1, ZNF200,
TSPOAP1, KIF12, HEMK2, LINGO1, RNF169, SOX4, LRGUK, IQUB, MRPL48, CITED1, TMEM9B, CCR6, PCDHA2, GRK4, MCOLN1, MGAT5, ATP9B, GLYAT, PCDHB3, INTU, SLC27A2, MUM1, SFMBT2, ORMDL2, CPEB4,
NBEA, CD74, PLD3, PRICKLE2, SYNGR3, SGK2, OR10K1, CIRBP, ZNHIT3, RGS3, UBE2L6, FPGT, TTC6, ACTR1A, AIG1, CRABP1, CAMTA1, FIG4, SERPINA5, USP46, MAP1A, ABHD1, ASTN2, DMRTC1, DNER,
DNAJC1, LONRF2, ZNF177, CST9, SEZ6, GATA2, PRMT8, PVALB, GPC3, PCYOX1, EID1, ESR1, VN1R1, CCDC102B, SNCB, KLHL3, SSTR2, WDR7, DTNA, IL6ST, ACOX2, ATP6V1H, CLIP3, IFT74, MRAS,
PFKM, TP53BP1, GPC4, THRSP, NUDT9, SEZ6L2, MARCHF4, CD164L2, EXOSC3, OR1L4, MAD2L2, RAB39B, NAGK, RSPH1, NDUFA7, TSPAN7, SCLT1, OR10H3, TMEM132A, TTLL6, TRIM23, LEPR, MAPT, ADGRL1, ZDHHC13,
TUBA1A, BCL2, GPR12, LDLRAD3, CCDC91, ASMTL, C5AR1, CYP2R1, ZSCAN18, ASPHD1, ARMCX2, WDR19, PARP6, ZNF483, GSTM2, IDS, PCSK2, PRAF2, MAGEE1, CACNA1H, TTLL1, MAGI1, MAPK8IP2, SULT4A1, PRRT3,
GRIK3, NPHP1, CDK5R1, SVBP, GSTM1, GABRB3, SLC68A1, MAGI2, SLC7A3, GALNT14, ATXN10, UEVLD, GDPD1, DQX1, UCP3, TBX3, DIRAS1, KIF1B, PDE6H, WNT4, AKAP8L, CPNE4, EIF4EBP1, IQCK, PRKG2,
PTPRH, PLA1A, ADRA2C, JAK1, FRMPD1, GAMT, AOC2, APOLD1, PFKFB4, KLHDC8B, RASEF, SHANK2, SUSD4, TNFRSF14, PTDSS2, DLG2, GRIK4, ZNF396, AOC3, KIRREL2, NOS1AP, CAMK2B, LAMB2, SEMA6B, DNAJB13,
TMEM97, PLAC1, CHST8, FRY, ARMC9, PCGF3, RNF157, SUSD3, KIF3A, PEG3, RABAC1, OR9Q1, NAT14, FNDC5, SEZ6L, SMARCD3, SCN8A, ARMC2, THRB, CAMKV, TSPAN5, SCN1B, WT1, RENBP, FZD7,
OTUD7A, SHC4, TECTA, RAB11FIP4, ERLIN2, CAPN13, LIN7A, GPRIN3, HAGH, RAB11FIP1, KCNH1, SLC7A8, TLN2, DPP10, MED12L, HNF4G, DRD5, PHKA1, CHST1, PHYHD1, MAGEE2, PAK5, XKR7, ATP6V0B, DCK,
CUEDC2, CSNK1E, LNX1, ZNF549, SEPTIN3, PAFAH1B3, INPP5F, MAPK8IP1, RCAN3, HPN, NIPSNAP1, TIPE3, TFAP2A, IFT52, DNAI7, ARMCX3, SPAG6, RAD54B, WDFY3, CRNKL1, ZNF764, SIGIRR, CELSR3, FBXO2, NHS,
STAP2, TTC9C, LDB1, TPBG, IMPG2, SPTY2D1, KCNQ1, MAGED2, CXCR4, RERG, SULT1C4, CCDC69, CDC14A, SLC4A8, SARM1, HCST, RAB36, COX7A2L, ISOC1, SAP30, ADCY1, EBF4, CD81, ULK3, PER3,
CACNA1G, SERGEF, CAMP, PKP4, ACOT7, MAN1C1, PRPH, TMEM185A, DNMT3A, HSP90AB1, GLYATL1, FLNB, LYG1, CDH26, GIPR, DUSP2, RTN2, PCDH1, RPS6KL1, DNAJB5, PCMT1, PCYT1B, WDR54, CADM1, CRBN,
DNAL4, SLC17A8, WEE1, RETREG3, GAB2, SALL2, KCNA3, NEUROD4, CST1, ASPNAT, TENT5A, PDE6D, CYP1B1, RASL10B, ROM1, FKBP1B, RAI2, UGCG, MMAA, APOL1, STC1, ZNF208, PTPRN2, SLC22A5, SHC3,
BEX4, SPEF2, WNT10B, CXXC5, PGBD4, EID2B, MREG, ATP5IF1, CAPRIN1, AURKC, TNNI3, IGSF21, PLAAT4, SEC11C, OR10A6, ERC2, SLC30A2, ABCD3, ASB1, MANEA, MAP3K1, TSG101, MDS2, AADAT, RASGEF1A,
LMCD1, NES, KIFBP, GNG3, PLA2G4C, ZMAT4, NKIRAS2, STON2, FBXO3, KLHL10, CFAP251, PAX5, ALMS1, ABTB1, SEMA6D, TLE5, MRFAP1L1, SPATA6, THSD4, CCDC74A, WWP1, PODXL2, PER2, ZNF85, PLEKHH1,
CYP4F22, ZNF214, GSTM5, NSMCE4A, PDZK1, ZNF714, DMGDH, OR7E91P, RAPGEF4, RNASE4, ZNF555, KLC1, CECR2, SF3B1, FBXO15, NDUFAF1, HECTD2, IQCH, ATP8B3, FAM234B, PGLYRP2, GRB2, TSHZ2, NXPH1, NCAM1,
CD52, DSCAML1, CREG2, MBOAT1, DUSP5, MAP3K5, MORN3, KCTD6, GNRHR2, BMI1, TFAP2B, ZNF44, FGD3, LRRC4C, TSPYL4, RPRM, CUL3, PPID, SESTD1, CABYR, PDE11A, HSPA1A, RAP1A, HRH2, CRTAC1,
MACF1, HDAC6, DOK6, PASK, SMARCC2, VN1R5, ASRGL1, OCRL, ATP6V0A1, ANK1, MDGA1, RFPL3, SSH3, CACNG1, PRELP, RFK, VAV3, FBXW11, SNX24, PGPEP1, BTRC, SGCB, IFT70B, OLFM2, CDKN1B,
FGD5, HDHD2, CFAP184, IFT81, CAPZB, YPEL1, TARS3, IFT70A, KCND1, GSTM3, SFXN5, DAAM2, ZNF641, FKBP4, CACNB4, DISP3, PLEKHA2, WDTC1, HECW2, ATRIP, BUB3, MAP7D2, ZNF157, CHID1, FGD1,
CPEB1, ZNF540, LRRN2, CBR4, SNAPC2, KIFAP3, USP37, KLHL27, LANCL1, RELL1, NLK, RAB3A, MRTFB, FBXW8, ELMOD2, USP30, STYK1, WDR35, MIF, RTN1, LCE1F, FLT1, ANKRD29, CLEC3B, DUSP19,
TBC1D19, ARHGEF10L, RIC8B, TSPAN33, CCL4, TRAM1L1, MINDY1, TCEAL1, SAMSN1, CST4, C4A, RBBP9, NEK1, TMED8, OAZ2, LRRC61, PRKN, LCE1B, STARD5, BMPR2, BSPRY, EMID1, CCDC85A, SLC2A8, LCOR,
KSR2, DEPDC4, ZRANB3, FBXL15, DACH1, PGF, OR4F6, DHRS7, MYO1A, SNAPC3, EPHA10, ERO1B, EPB41, GPRC5C, MPP3, JAK2, GCA, SGCG, MPDZ, ALKBH7, WNK4, DNALI1, FAM131B, HRAS, RERE,
CMBL, GET1, STAU2, APOBEC3F, CCNT2, GRB10, KCNIP2, OLFML2B, GATA4, NEXMIF, SERPINC1, VAV2, ADD1, WFDC2, LHX1, KRTAP8-1, EDF1, RPS6KA6, DCTN4, CCDC74B, GDI1, TXK, SEPSECS, ABHD2, RGS1,
DHX58, THBD, TSSC4, BEX3, HLTF, DNAJB9, RUFY3, ABHD5, DSEL, BSCL2, MARCHF6, NUCB2, MLLT3, ZNF516, AMBP, GBP4, USP47, TTLL7, EDA, DNAI1, COPS5, KPNA5, FNBP1L, HGD, CDKN1C,
RARS2, CAPSL, GPBP1, DHX30, FBP1, MAPRE3, FUZ, ZSWIM6, USP51, ERCC4, HOXD1, BHMT, ANXA6, TPPP3, SLC25A22, CHPT1, THRA, ZNF423, TIGD4, APOL3, TRIM44, IGF1R, DNAI4, UST, RGS11,
PLA2G6, RET, EHD3, ZNF256, MEIS3, PPP1R15B, SLC26A11, RASGRP1, XAB2, DYNLT3, ZNF676, ZDHHC17, PRKAB1, NEFH, RTN4RL2, SH3GL3, NUP210L, SERF1A, LRATD1, TBCB, RRAGA, CCDC140, PSMD6, PIK3C2B, STAT1,
CNIH3, ZNF747, HSD17B3, SEPTIN5, NECAP1, H2BW1, RBP2, GPR173, PANK4, PPAT, PANK3, EFHC1, TFCP2, SHROOM2, MED29, CPT1A, FOXO4, FBXL5, ZNF589, DRC5, FBP2, UNC13B, LZIC, ABCB7, GPR143,
OR2F2, TMEM38B, OR52I1, PELI1, SFXN3, CBX5, HESX1, CYP4F3, FAM110B, PAK3, RORA, RSRC2, SATB2, GRAMD1A, HSP90AA1, LRBA, TEKT2, PPP2R2C, MOCS1, BORCS5, AXIN2, FAH, RASSF2, SCUBE2, SENP1,
STRBP, IGSF9B, SDC2, OR6C3, CFD, SLC12A5, POU3F2, DSCR10, NBPF3, UBL7, PDHX, RDH11, KBTBD8, IL1R1, SETBP1, CRYZL1, LCORL, TCP10L, ANKRD30A, RNF20, NME4, CARS1, TRIM69, PRKG1, MMP16,
ACSL6, KCNK15, CEND1, ZNF510, EZH1, CST5, HEBP1, VAT1, SS18L2, CPEB2, ARID2, ZNF788P, SCGN, IRS4, RNF113A, ABCC6, DNAAF4, EFNB3, GSTA4, LMBR1L, CDKN2D, B3GNT6, GBP2, NEO1, ACSM1,
STX12, GALNT8, EXOC6, CYP4F8, FBXO6, PODXL, PFDN5, GPRASP2, NIPSNAP3A, ITPR2, CIITA, PRKAR2A, MYEF2, RBKS, KCNB1, SIRT3, ZKSCAN3, ZNF397, ALG6, NLRP6, AP3D1, HAVCR2, TRIM32, EIF3CL, CCNI,
DNAH9, RGS12, GDPD4, CA12, CABP1, SLC16A14, MSH2, SERPINI1, PGBD1, ZNF428, PDHB, NFIC, DIP2C, MARCHF10, CIDEB, DDAH1, ZKSCAN4, TSKU, HBP1, NAGA, AJAP1, CLSTN3, MCM6, NF1, DCUN1D4,
MAK, CELSR2, ZNF740, PHTF2, ZNF345, ACSL3, STAR, ANOS1, EEF2, PLEKHB2, UNC5A, TLE3, SEPTIN2, ZNF10, ARVCF, LRRC4, G3BP2, GRAMD1C, RTN3, RC3H2, LARGE1, MSI1, LRP2BP, IRS1, DLGAP3,
HSPA6, SBF2, TNFSF4, CDKL3, UCN3, ZNF785, SMPDL3B, BOK, ULK4, LCMT2, CCDC28B, DHDDS, ZNF445, ELP4, ARHGEF19, TIMELESS, ALDH3B2, KCNMA1, SPAG16, MRPS21, PRKCG, CCDC24, TMOD4, FEN1, UBE3B,
STXBP1, TCEAL7, COMMD9, TMEM68, PIK3IP1, RAVER2, MAP9, WDR41, SLC1A2, FADS2, GPRIN1, FAM120B, SOCS2, CHRNA10, GATA3, VRK1, OSBPL1A, OR4D5, ACADS, FUCA1, IK, MIER3, LUZP4, ZNF426, ZBTB10,
PPM1K, CACNB1, PHYHIPL, GTF3C1, CELSR1, TCTA, HSPA1L, SYNPO2L, SCAMP1, RGS14, COMMD3, ZMYND8, HACE1, USP35, TM2D3, PIP4K2B, SLC39A6, BMF, SNX4, NDUFB11, ANKRA2, ZNF713, XRCC1, RELCH, PRMT6,
PIGQ, DZIP3, ZNF136, NONO, ZNF43, DCAKD, FEM1A, MEX3B, SERINC1, VPS13B, EFCAB6, SUSD6, AP1M2, THAP10, BBS12, FBXO7, PRRG4, B9D2, ZNF467, FBXO21, ELOVL7, APH1B, FSIP1, NBL1, GPR157,
LRRC47, KCNAB2, BDP1, EPB41L5, RHOBTB1, PI4KA, RPS6KA3, OGA, PRR15, ANKRD50, EML2, MAGEF1, L3MBTL2, WHRN, ALDH18A1, TRIM40, OR52K1, ARF3, ZNF554, COQ5, FANCL, ZNF197, IGHMBP2, DOLK, SELENOP,
MAGI3, CHD6, OR6B1, NPFF, EYA3, ORMDL3, NEBL, ELAPOR2, FAM120AOS, ENPP5, DMXL1, ZNF100, ZNF568, CRYZ, ABCG1, MYO5B, UTP3, BBS7, SMPD3, ENPP4, ATP6V1A, TRPS1, ADAM21, APC2, XPR1,
CHD4, DUSP6, ATP1A1, CTSO, SIN3A, RNF152, BBS9, SCD5, RHOB, CCDC77, ZNF493, DDX24, LGR4, SMAD1, FBXL2, AMACR, WDR17, DSP, CRELD1, CYP1A2, LGALS13, ZFYVE1, SIDT1, DOCK7, MGLL,
HSD17B4, LY86, KIAA0040, DNAJC7, MACROH2A2, ZBTB47, ZNF81, MIGA1, LRRC1, CRIPT, PKN1, CCT2, MCM2

Low expression (1955):
CASK, DHX32, STX7, TJP1, PTPRK, ABHD10, RIOX2, USP9X, KCTD3, NOTCH2, ZFP36L1, RBM7, TP53BP2, OR5AP2, RDX, PTPN14, TMEM123, OR5T1, PLCB3, RCE1, PMCHL2, FNBP4, RELA, EIF4G1, PLCL1,
TAX1BP3, TMEM144, ASAH2B, MBNL1, KLK12, CAPN2, PLEKHA1, RFT1, OR5B17, KIF1C, LRIT2, PCID2, FBXL8, ALG3, SLC39A8, EHD1, KRTAP3-3, MAPKAPK2, SCYL1, ACAA1, LRIG3, FLII, PRAMEF2, ARHGAP18, DEFB105A,
EXT1, PDCD6IP, MAP3K11, ZNF267, DIRAS3, HSD17B12, CPOX, ELK4, OR51A4, SLC35F2, INSL4, GK, SDCBP, KLRB1, NEUROD1, ETFA, PCNX3, NFIB, PCGF5, CLDN6, MBNL2, TACR2, PDIA5, OR4K2, IL4R,
CD82, PPP1R3A, ZNF335, DEFB116, OR4A47, PMM2, OXGR1, LUZP2, EIF2B5, POMP, MTIF3, CRX, EPHB4, HAS2, GOLGA4, ZFPL1, OR1F1, XAGE5, ADAT1, HSD3B2, SPANXN2, TNFRSF10B, SKAP2, SHC1, APRT,
DBX1, PITPNM2, GMEB2, DCUN1D1, TXNRD3, CEACAM20, OR5C1, PSMB10, ZNF598, TRADD, TMEM11, CSN1S1, PHGDH, OR52J3, SLC7A6, DPH1, SIRPB1, UBE2E3, MAP2K3, GLG1, MED30, ARHGAP1, MUSTN1, RS1, CTRL,
YAP1, ATP11B, HSFY1, MOV10L1, CYP2C8, TLE1, FREM1, PDE6A, PDLIM5, LRRIQ1, SLC39A1, TAF1A, E2F4, KRT2, ISLR, NSMAF, EFEMP2, SFT2D1, NOD1, CDK10, RNASE10, PEX16, BCL9L, ZNF787, R3HDML,
CGB2, GORASP1, GOLGA8A, COQ9, FYRD1, PNLIPRP3, OR51T1, TNFRSF10A, SYVN1, H2AC1, PLD2, PFKP, QKI, CRYGA, NEK6, GLP2R, GOLGA8B, AP2M1, GLB1, CD3D, PCDH11Y, SH2D4A, SF3B2, FCN1, CHD1L,
CFLAR, TMEM174, AMOTL1, HEMK1, ARHGAP26, KLRC1, MYCBP2, GGH, NMI, PHF20L1, LRG1, RAET1L, BANF1, OR6C68, CERK, ACTC1, MBIP, TMEM35A, HGSNAT, ABCF3, GNL3, NADSYN1, DPAGT1, FXYD4, ATP2A1,
LIMD2, VEGFD, CTNNB1, S100A10, ZNF334, PSMD7, GNPDA2, BCAP29, FGF11, SCGB1D2, SERPINA2, PNMA6A, UBP1, RSPO1, LRRK2, LRCH2, GNG2, SLC30A3, ZDHHC7, BCAR1, SULT6B1, INE1, ITM2C, BBS1, MED11,
OR52W1, ATXN3L, THY1, L3MBTL3, ZNF408, PLS3, SLC20A2, CERKL, OR1Q1, RILP, HOXC10, KLK4, COG8, STARD4, OR10A5, TUBGCP5, RAPGEF2, LITAF, COPS7A, FAM76B, FNDC3A, H2BC18, CFL1, ARCN1, CHRNA4,
OR5AS1, IGKV1-5, CXCL6, CHD7, MYH1, OTUB1, TSPAN10, IGHA2, SIGLEC9, CENPT, CGB1, DHCR7, PBX4, RPL39L, ZNF202, APOM, CCDC85B, FHOD1, NCK2, TEAD2, RCVRN, ABCA5, KCNJ2, STK17A, RNASE2,
FTHL17, LINGO2, WWC2, CYP2C9, PAGE4, IL18BP, WNT7A, LATS2, TRBV5-1, MARCHF1, OR10G3, IRGC, OR2L1P, HYCC1, OR10AG1, SMIM43, LYZL6, PRKAA1, PSMD2, VIP, OR6C4, PACSIN3, TTC17, TGIF2LX, ADRM1
